Organism: Homo sapiens
Source: miEAA, NPInter mature

microRNAs (17):
- hsa-miR-18b-3p
- hsa-miR-3135a
- hsa-miR-296-3p
- hsa-miR-32-3p
- hsa-miR-1231
- hsa-miR-1245a
- hsa-miR-486-3p
- hsa-miR-18a-3p
- hsa-miR-15a-3p
- hsa-miR-505-3p
- hsa-miR-1305
- hsa-miR-597-5p
- hsa-miR-588
- hsa-miR-421
- hsa-miR-23b-3p
- hsa-miR-23a-3p
- hsa-miR-452-3p

microRNA set: PLIN2
